Organism: Homo sapiens
Source: Harmonizome dataset GO Biological Process Annotations 2023
Set type: biological process
Association: gene-biological process associations from curated gene annotations
Measurement: association by literature curation

Genes (98):
AAK1 ABCA2 ADCYAP1 ATCAY ATP13A2 BDNF BORA CAMK1 CCDC66 CEP290 CEP72 CSNK1E CTNNB1 CTSD DLG1 DNAJB6 DVL1 DVL3 DZIP1L EGF FBXW7 FKBP1A GBF1 GPC1 GPC2
GPC3 GPC5 HFE HSP90AA1 HSP90AB1 INS ITGB3 KCNAB2 KDM1A KHDC3L KIAA0586 KRT5 MAP1A MAP2 MAPK8 MAPT MMD MMD2 NEDD9 NKX3-1 OOEP PARP1 PICALM PIN1 PLEKHM2
PPM1F PRKAA1 PRKAA2 RAB11B RAB11FIP5 RAB14 RAB9A RABGAP1L RACK1 RFPL1 RFPL2 RFPL3 RFPL4A RFPL4AL1 RSL1D1 SETD2 SF3B4 SHH SLC26A4 STX10 STX6 SUMO1 SUMO3 SUMO4 TESK1
TMEM231 TOR1A TPR TRIM17 TRIM21 TRIM22 TRIM25 TRIM34 TRIM38 TRIM46 TRIM5 TRIM58 TRIM6 TRIM67 TRIM68 UFL1 USP8 VCP VCPIP1 VIP VPS4A WDPCP ZDHHC7

Gene set: regulation of protein localization
Any process that modulates the frequency, rate or extent of any process in which a protein is transported to, or maintained in, a specific location. (Gene Ontology, GO_0032880)
Link: http://amigo.geneontology.org/amigo/term/GO_0032880
